Organism: Candida albicans SC5314
Source: Gene Ontology annotations
Aspect: molecular function
Evidence codes: IBA biological aspect of ancestor

Genes annotated directly (1):
- ILV2: enables, IBA

GO term: acetolactate synthase activity
Catalysis of the reaction: H+ + 2 pyruvate = (2S)-2-acetolactate + CO2. Can also convert 2-oxobutanoate and pyruvate to (S)-2-ethyl-2-hydroxy-3-oxobutanoate.
Identifier: GO:0003984
Parent terms: is a transketolase or transaldolase activity
